Organism: Danio rerio
Source: Alliance of Genome Resources disease annotations
Evidence codes: IEA electronic annotation

Associated genes (24):
- akt1 (AKT serine/threonine kinase 1): marker via orthology, IEA based on AKT1 (Hsa)
- bhlhe41 (basic helix-loop-helix family, member e41): marker via orthology, IEA based on BHLHE41 (Hsa)
- cyp1a (cytochrome P450, family 1, subfamily A): implicated via orthology, IEA based on CYP1A1 (Hsa)
- cyp24a1 (cytochrome P450 family 24 subfamily A member 1): marker via orthology, IEA based on CYP24A1 (Hsa)
- dre-mir-21-1 (microRNA 21-1): marker via orthology, IEA based on MIR21 (Hsa)
- dre-mir-21-2 (microRNA 21-2): marker via orthology, IEA based on MIR21 (Hsa)
- fgf2 (fibroblast growth factor 2): marker via orthology, IEA based on FGF2 (Hsa)
- gpx3 (glutathione peroxidase 3): implicated via orthology, IEA based on GPX3 (Hsa)
- gstm.1 (glutathione S-transferase mu, tandem duplicate 1): implicated via orthology, IEA based on GSTM1 (Hsa)
- gstm.2 (glutathione S-transferase mu tandem duplicate 2): implicated via orthology, IEA based on GSTM1 (Hsa)
- gstt1a (glutathione S-transferase theta 1a): implicated via orthology, IEA based on GSTT1 (Hsa)
- gstt1b (glutathione S-transferase theta 1b): implicated via orthology, IEA based on GSTT1 (Hsa)
- hmox1a (heme oxygenase 1a): marker via orthology, IEA based on Hmox1 (Rno)
- il10 (interleukin 10): marker via orthology, IEA based on IL10 (Hsa)
- il1b (interleukin 1, beta): marker via orthology, IEA based on IL1B (Hsa)
- lzts1 (leucine zipper, putative tumor suppressor 1): implicated via orthology, IEA based on LZTS1 (Hsa)
- mxi1 (max interactor 1, dimerization protein): implicated via orthology, IEA based on Mxi1 (Rno)
- myd88 (MYD88 innate immune signal transduction adaptor): marker via orthology, IEA based on MYD88 (Hsa)
- pik3ca (phosphatidylinositol-4,5-bisphosphate 3-kinase, catalytic subunit alpha): marker via orthology, IEA based on PIK3CA (Hsa)
- ptena (phosphatase and tensin homolog A): implicated via orthology, IEA based on PTEN (Hsa)
- ptenb (phosphatase and tensin homolog B): implicated via orthology, IEA based on PTEN (Hsa)
- si:dkey-237i9.1 (si:dkey-237i9.1): implicated via orthology, IEA based on SEC14 (Sce)
- tnfaip3 (tumor necrosis factor, alpha-induced protein 3): implicated via orthology, IEA based on TNFAIP3 (Hsa)
- xrcc1 (X-ray repair complementing 1): implicated via orthology, IEA based on XRCC1 (Hsa)

Further genes annotated to more specific terms (179):
abl1, acod1, arid1aa, arid1ab, atm, axin1, azin1a, azin1b, bcl2a, bcl2b, becn1, birc2, bmi1a, bmi1b, bmp6, brca2, ca12, calr, calr3a, casp8, cbx8a, cbx8b, cdc5l, cdkn2, chrna5,
chrna7a, chrnb4, chrnb5a, clptm1l, col14a1a, col14a1b, ctsba, ctsbb, cxcl8a, cxcl8b.1, cxcl8b.3, cxcr4a, cxcr4b, cyp19a1a, cyp19a1b, cyp1b1, cyp26a1, cyt1, cyt1l, dab2ipa, dab2ipb, dcc, dnmt3ba, dnmt3bb.1, dnmt3bb.2,
dnmt3bb.3, dpp4, efnb2a, efnb2b, egfra, egfrb, ehmt1a, ehmt1b, ehmt2, emx2, epb41l3a, epb41l3b, ephb4a, ephb4b, erbb4a, erbb4b, ercc1, ezh2, fanca, fap, fas, fat1a, fat1b, fes, fgfr4,
foxa1, foxp1a, foxp1b, fubp1, ghrl, gpx7, grb7, gstp1.1, gstp1.2, hoxb7a, htra1a, htra1b, idh2, irg1l, jak2a, jak2b, junba, junbb, kat2b, kdm4c, kdm5ba, kdm5bb, kdm6a, kdm6al, kdr,
kmt2ca, kmt2cb, kmt2d, krt15, krt17, krt5, krt8, krt91, krt92, krt96, krt97, map3k1, mbd4, mgmt, mhc1uba, mhc1uma, mhc1zba, mhc1zca, mhc1zda, mhc1zea, mhc1zfa, mhc1zja, mlh1, mmp14a, mmp14b,
mmp2, mmp30, mmp9, msh2, pagr1, pbx3a, pbx3b, psmb9a, psmb9b, ptch1, ptger2a, ptger4a, ptges, ptgs1, ptgs2a, ptgs2b, ptprt, rictora, rictorb, rnf6, runx1, runx2a, runx2b, runx3, setd5,
si:ch73-383l1.1, slc16a10, slc1a5, slc67a1, slc7a5, socs1a, socs1b, sod2, spen, stat3, sult1st4, tap1, tap2a, tap2c, tap2t, tert, tet2, tet3, tgfbr2a, tgfbr2b, tnfrsfa, tp53, vdra, vdrb, wrap53,
wwox, xpo1a, xpo1b, zgc:158846

Disease: esophageal cancer
A gastrointestinal system cancer that is located in the esophagus.
Identifier: DOID:5041
Synonyms: esophagus cancer; malignant tumor of esophagus
Parent terms: is a gastrointestinal system cancer; is a Esophageal Neoplasms
Child terms with annotated genes: esophageal carcinoma (192)
